# Blood Flow Velocity

Organism: Homo sapiens
Source: Enrichr library PhenGenI Association 2021
Set type: genes mapped to variants associated with a trait
Resource: https://www.ncbi.nlm.nih.gov/gap/phegeni

Genes (57):
RPL6P18 SCEL TENT5A GTF3AP6 SMIM15-AS1 NRXN3 LEF1-AS1 TCF12 BORA OPRD1 KCND2 CHMP1B2P ADAM7 PTPN14 EFNA5 MIR4431 FMN1 RAP1GDS1 PDE4B EPHB1 CEP135 MRPL50P1 SPTLC1P2 EYA2 HNRNPA1P53
ASB3 DENND2B ETV6 CYP2E1 LIPC MIR548AD LOC102724784 PPP2R3A B3GALT2 CRACD CDC73 LRMDA LINC01483 PDE5A RBM48P1 PPP2R2B POM121L12 CFAP92 HAUS6P1 NEFM TBX22 RPSAP34 ACAD9 TMCC1P1 RPL29P18
RPL17P25 OLFM3 OR52B6 TMEM248P1 STAMBPL1 WWOX COL26A1
